PPP2R5A (Homo sapiens): relations recorded in MSigDB transcription factor motif sets

PPP2R5A has its expression controlled by GTF3A; PAX4; SP1; TFDP1.